Organism: Mus musculus
Source: CellMarker 2.0
Tissue: Primary visual cortex
Condition: normal

Marker genes (4):
- Cacng4 (calcium channel, voltage-dependent, gamma subunit 4): experiment (PMID 35063073)
- Lhfpl3 (lipoma HMGIC fusion partner-like 3): experiment (PMID 35063073)
- Pdgfra (platelet derived growth factor receptor, alpha polypeptide): experiment (PMID 35063073)
- Sox10 (SRY (sex determining region Y)-box 10): experiment (PMID 35063073)

Cell type: Oligodendrocyte precursor cell, Primary visual cortex
Cell Ontology: CL:0002453
Papers: Vision-dependent specification of cell types and function in the developing cortex. Cell 2022 (PMID 35063073)
